gamete generation
Mus musculus, Gene Ontology annotations

The generation and maintenance of gametes in a multicellular organism. A gamete is a haploid reproductive cell.

Identifier: GO:0007276
Parent terms: is a multicellular organismal reproductive process; part of sexual reproduction
Child terms with annotated genes: germ cell development (511); female gamete generation (172); primordial germ cell migration (9); germ cell proliferation (4); male gamete generation (755)
Aspect: biological process
Further genes annotated only to more specific terms: 912
Evidence codes: IBA biological aspect of ancestor; IDA direct assay; IEA electronic annotation; IEP expression pattern; IGI genetic interaction; IMP mutant phenotype

Genes annotated directly (19):
- Ctdnep1 (CTD nuclear envelope phosphatase 1): acts upstream of or within, IGI with Wnt3 PMID:23469192; IMP PMID:23469192
- Dmc1 (DNA meiotic recombinase 1): acts upstream of or within, IMP PMID:12855593
- Fancc (Fanconi anemia, complementation group C): acts upstream of or within, IMP PMID:8630504
- Fancd2 (Fanconi anemia, complementation group D2): acts upstream of or within, IMP PMID:12893777
- Fancl (Fanconi anemia, complementation group L): acts upstream of or within, IMP PMID:12417526
- Fst (follistatin): acts upstream of or within, IGI with Wnt4 PMID:15162500
- Ggn (gametogenetin): involved in, IEP PMID:12574169; IEA
- Gja10 (gap junction protein, alpha 10): acts upstream of or within, IDA PMID:10329667
- Klf17 (Kruppel-like transcription factor 17): acts upstream of or within, IDA PMID:12351194
- Mcm9 (minichromosome maintenance 9 homologous recombination repair factor): involved in, IMP PMID:21987787
- Mei1 (meiotic double-stranded break formation protein 1): acts upstream of or within, IMP PMID:10700192
- Morc2b (microrchidia 2B): involved in, IMP PMID:29329290
- Nr6a1 (nuclear receptor subfamily 6, group A, member 1): involved in, IEP PMID:7835709; IEP PMID:7854358
- Smad1 (SMAD family member 1): acts upstream of or within, IMP PMID:15198985
- Spata22 (spermatogenesis associated 22): acts upstream of or within, IMP PMID:22011390 | involved in, IEA
- Wnt3 (WNT family member 3): acts upstream of or within, IGI with Ctdnep1 PMID:23469192
- Wnt4 (WNT family member 4): acts upstream of or within, IGI with Fst PMID:15162500
- Ythdf2 (YTH N6-methyladenosine RNA binding protein 2): involved in, IMP PMID:32943573
- Zfp148 (zinc finger protein 148): acts upstream of or within, IMP PMID:12524542

Genes annotated directly: involved in, IEA (42):
- Gm21854 (predicted gene, 21854)
- Gm21812 (predicted gene, 21812)
- Msh2 (mutS homolog 2)
- Atrx (ATRX, chromatin remodeler)
- Ssty1 (spermiogenesis specific transcript on the Y 1)
- Spin4 (spindlin family, member 4)
- Dnmt3l (DNA methyltransferase 3-like)
- Gm21394 (predicted gene, 21394)
- Spin2f (spindlin family, member 2F)
- Gm20815 (predicted gene, 20815)
- Spin1 (spindlin 1)
- Gm20865 (predicted gene, 20865)
- Gm46683 (predicted gene, 46683)
- Gm29049
- Gm21778 (predicted gene, 21778)
- Spin2g (spindlin family, member 2G)
- Axl (AXL receptor tyrosine kinase)
- Gm20825 (predicted gene, 20825)
- Gm20821 (predicted gene, 20821)
- Gm20854 (predicted gene, 20854)
- Gm20918 (predicted gene, 20918)
- Gm20830 (predicted gene, 20830)
- Gm21118 (predicted gene, 21118)
- Gm20834 (predicted gene, 20834)
- Gm21874
- Dnmt3b (DNA methyltransferase 3B)
- Gm20914 (predicted gene, 20914)
- Gm20852 (predicted gene, 20852)
- Mertk (MER proto-oncogene tyrosine kinase)
- Tyro3 (TYRO3 protein tyrosine kinase 3)
- Gm21310 (predicted gene, 21310)
- Dnmt3a (DNA methyltransferase 3A)
- Spin2e (spindlin family, member 2E)
- Gm20873 (predicted gene, 20873)
- Spin2d (spindlin family, member 2D)
- Gm20917 (predicted gene, 20917)
- Gm28171 (predicted gene 28171)
- Gm21721
- Spin2c (spindlin family, member 2C)
- Gm21719 (predicted gene, 21719)
- Dnmt3c (DNA methyltransferase 3C)
- Src (src proto-oncogene, non-receptor tyrosine kinase)

Genes annotated directly: involved in, IBA (4):
D1Pas1, Ddx4, Ddx3y, Ddx3x
